GO term: negative regulation of cholesterol import
Species: Homo sapiens
Database: Gene Ontology annotations
Description: Any process that decreases the rate, frequency or extent of cholesterol import. Cholesterol import is the directed movement of cholesterol into a cell or organelle.
Identifier: GO:0060621
Parent terms: is a negative regulation of cholesterol transport; is a regulation of cholesterol import
Regulates: negatively regulates cholesterol import
Aspect: biological process
Evidence codes: IDA direct assay; IMP mutant phenotype

Genes annotated directly (3):
- APOC3 (apolipoprotein C3): involved in, IMP PMID:15778093
- APOA2 (apolipoprotein A2): involved in, IDA PMID:10764676
- ADIPOQ (adiponectin, C1Q and collagen domain containing): involved in, IDA PMID:11222466
